# sarcomere organization

Organism: Homo sapiens
Source: miEAA, miRPathDB GO Biological process mature

microRNAs (6):
- hsa-miR-106a-5p
- hsa-miR-223-3p
- hsa-miR-3681-5p
- hsa-miR-4460
- hsa-miR-4727-3p
- hsa-miR-6849-5p
